phosphoenolpyruvate carboxykinase (GTP) activity (GO:0004613)
Homo sapiens, miEAA, GO Annotations indirect mature

microRNAs (35):
hsa-let-7f-2-3p, hsa-miR-1185-1-3p, hsa-miR-1185-2-3p, hsa-miR-1277-5p, hsa-miR-129-5p, hsa-miR-1297, hsa-miR-16-5p, hsa-miR-190a-3p, hsa-miR-24-3p, hsa-miR-26a-1-3p, hsa-miR-26a-5p, hsa-miR-26b-5p, hsa-miR-3163, hsa-miR-330-3p, hsa-miR-33b-5p, hsa-miR-3650, hsa-miR-4465, hsa-miR-4482-3p, hsa-miR-4789-3p, hsa-miR-5011-5p, hsa-miR-548a-3p, hsa-miR-548aa, hsa-miR-548ap-3p, hsa-miR-548ar-3p, hsa-miR-548az-3p,
hsa-miR-548e-3p, hsa-miR-548f-3p, hsa-miR-548t-3p, hsa-miR-5582-3p, hsa-miR-5697, hsa-miR-627-3p, hsa-miR-7151-5p, hsa-miR-7159-3p, hsa-miR-8064, hsa-miR-8485
